Organism: Sus scrofa
Source: Gene Ontology annotations
Aspect: biological process
Evidence codes: IEA electronic annotation

Genes annotated directly (1):
- ATP13A2 (ATPase cation transporting 13A2): involved in, IEA

GO term: spermine transmembrane transport
The process in which spermine is transported across a membrane.
Identifier: GO:1903710
Parent terms: is a spermine transport; is a polyamine transmembrane transport
